Organism: Homo sapiens
Source: Harmonizome dataset HuGE Navigator Gene-Phenotype Associations
Set type: phenotype
Association: gene-phenotype associations by automated GWAS curation
Measurement: genetic association by text-mining

Genes (19):
- ALDH2 (aldehyde dehydrogenase 2 family member)
- BACH1 (BTB domain and CNC homolog 1)
- BLM (BLM RecQ like helicase)
- BRCA1 (BRCA1 DNA repair associated)
- BRCA2 (BRCA2 DNA repair associated)
- FANCA (FA complementation group A)
- FANCC (FA complementation group C)
- FANCG (FA complementation group G)
- FANCI (FA complementation group I)
- FANCL (FA complementation group L)
- FANCM (FA complementation group M)
- GSTM1 (glutathione S-transferase mu 1)
- GSTP1 (glutathione S-transferase pi 1)
- GSTT1 (glutathione S-transferase theta 1)
- PALB2 (partner and localizer of BRCA2)
- RAD51 (RAD51 recombinase)
- SLX4 (SLX4 structure-specific endonuclease subunit)
- TERC (telomerase RNA component)
- TP53 (tumor protein p53)

Set: Fanconi Anemia
A congenital hypoplastic anemia characterized by progressive pancytopenia with bone marrow failure, variable congenital malformations and predisposition to develop hematological or solid tumors. It is a result of a genetic defect in a cluster of proteins responsible for DNA repair. (Human Disease Ontology, DOID_13636)
